regulation of auxin polar transport
Arabidopsis thaliana, Gene Ontology annotations

Any process that modulates the frequency, rate or extent of auxin polar transport.

Identifier: GO:2000012
Parent terms: is a regulation of hormone levels; is a regulation of transport
Regulates: regulates auxin polar transport
Aspect: biological process
Evidence codes: IBA biological aspect of ancestor; IEA electronic annotation; IGI genetic interaction; IMP mutant phenotype; ISS sequence or structural similarity

Genes annotated directly (41):
- RGF6 (root meristem growth factor): acts upstream of or within, IMP PMID:22421050
- AT4G02450 (HSP20-like chaperones superfamily protein): acts upstream of or within, IGI with AT3G03773 PMID:26163704
- NDL2 (N-MYC downregulated-like 2): involved in, IMP PMID:19948787; IEA
- IDD16 (indeterminate(ID)-domain 16): acts upstream of or within, IGI with IDD14, SGR5 PMID:24039602
- ICR1 (interactor of constitutive active rops 1): acts upstream of or within, IMP PMID:20098722 | involved in, IBA
- NDL1 (N-MYC downregulated-like 1): involved in, IMP PMID:19948787; IEA
- PP2A (serine/threonine protein phosphatase 2A): acts upstream of or within, IMP PMID:8641277
- AT3G03773 (HSP20-like chaperones superfamily protein): acts upstream of or within, IGI with AT4G02450 PMID:26163704
- AT2G32760 (UV radiation resistance-associated protein): involved in, IMP PMID:29897620
- VHA-A3 (vacuolar proton ATPase A3): acts upstream of or within, IGI with VHA-A2 PMID:36176689
- AT4G32460 (choice-of-anchor C domain protein, putative (Protein of unknown function, DUF642)): acts upstream of or within negative effect, IMP PMID:30253266
- SAUR19 (SAUR-like auxin-responsive protein family): involved in, IMP PMID:22348445
- AT3G15380 (Plasma-membrane choline transporter family protein): involved in, IMP PMID:29283991
- RGF9 (root meristem growth factor): acts upstream of or within, IMP PMID:22421050
- ATMIN7 (HOPM interactor 7): involved in, IMP PMID:23737757
- HEC1 (basic helix-loop-helix (bHLH) DNA-binding superfamily protein): acts upstream of or within, IGI with PIN3, PIN1 PMID:26293302
- SAUR28 (SAUR-like auxin-responsive protein family): involved in, ISS
- NPY5 (Phototropic-responsive NPH3 family protein): involved in, IMP PMID:24395791; IBA
- AGL14 (AGAMOUS-like 14): involved in, IMP PMID:24121311
- RGF4 (root meristem growth factor-like protein): acts upstream of or within, IMP PMID:22421050
- MAG1 (Calcineurin-like metallo-phosphoesterase superfamily protein): involved in, IMP PMID:29897620
- VHA-A2 (vacuolar proton ATPase A2): acts upstream of or within, IGI with VHA-A3 PMID:36176689
- AT5G14090 (regulator of nonsense transcript protein): involved in, IEA
- AT1G18740 (ROH1, putative (DUF793)): involved in, IMP (happens during lateral root formation) PMID:35249253
- SIC (hydroxyproline-rich glycoprotein family protein): acts upstream of or within, IGI with RCN1 PMID:26888284 | involved in, IBA
- TWD1 (FKBP-type peptidyl-prolyl cis-trans isomerase family protein): involved in, IMP PMID:35512423
- NDL3 (N-MYC downregulated-like 3): involved in, IMP PMID:19948787; IEA
- LAG1 (TRAM, LAG1 and CLN8 (TLC) lipid-sensing domain containing protein): involved in, IMP PMID:21666002
- SGR5 (C2H2-like zinc finger protein): acts upstream of or within, IGI with IDD16, IDD14 PMID:24039602
- LAG13 (LAG1 longevity assurance-like protein): involved in, IMP PMID:21666002
- AT3G27025 (uncharacterized protein): involved in, IEA
- AGL62 (AGAMOUS-like 62): acts upstream of or within, IMP PMID:27848912
- NPY3 (Phototropic-responsive NPH3 family protein): involved in, IMP PMID:24395791; IBA
- VPS45 (vacuolar protein sorting 45): involved in, IMP PMID:23737757
- ERG28 (ergosterol biosynthesis protein): acts upstream of or within, IMP PMID:24326590
- PCN (Transducin family protein / WD-40 repeat family protein): acts upstream of or within, IMP PMID:22158464
- ENP (Phototropic-responsive NPH3 family protein): involved in, IMP PMID:24395791; IBA
- AT1G08410 (P-loop containing nucleoside triphosphate hydrolases superfamily protein): acts upstream of or within, IMP PMID:26272902
- ROPGEF1 (rho guanyl-nucleotide exchange factor 1): acts upstream of or within, IMP PMID:28698357
- TXR1 (Protein Transporter, Pam16): involved in, IMP PMID:23638731
- IDD14 (indeterminate(ID)-domain 14): acts upstream of or within, IGI with IDD16, SGR5 PMID:24039602

Genes annotated directly: involved in, IBA (6):
- AT1G67900 (Phototropic-responsive NPH3 family protein)
- NPY2 (Phototropic-responsive NPH3 family protein)
- NPY4 (Phototropic-responsive NPH3 family protein)
- AT5G47800 (Phototropic-responsive NPH3 family protein)
- AT3G26490 (Phototropic-responsive NPH3 family protein)
- RIP4 (ROP interactive partner 2)

Shown not to apply (2):
- PFD6 (prefoldin 6): acts upstream of or within, IMP PMID:29463731
- PFD5 (prefoldin 5): acts upstream of or within, IMP PMID:29463731
